Gene set: PMC1199368__F5
Species: Homo sapiens
Database: Harmonizome dataset PFOCR Pathway Figure Associations 2024
Description: Candidate genes that are involved with the metabolism of androgen and estrogen (Pathway Figure Optical Character Recognition, )
Study: PMC1199368
Link: https://pfocr.wikipathways.org/figures/PMC1199368__F5.html
Set type: pathway
Association: protein-pathway associations extracted from figures in published literature
Measurement: association by literature curation

Genes (12):
- HSD17B1 (hydroxysteroid 17-beta dehydrogenase 1)
- LHB (luteinizing hormone subunit beta)
- SHBG (sex hormone binding globulin)
- CYP11A1 (cytochrome P450 family 11 subfamily A member 1)
- UGT2B15 (UDP glucuronosyltransferase family 2 member B15)
- STS (steroid sulfatase)
- HSD3B1 (hydroxy-delta-5-steroid dehydrogenase, 3 beta- and steroid delta-isomerase 1)
- GSTP1 (glutathione S-transferase pi 1)
- ESR2 (estrogen receptor 2)
- COMT (catechol-O-methyltransferase)
- AR (androgen receptor)
- SCP2 (sterol carrier protein 2)
